growth hormone secreting pituitary adenoma
Mus musculus, Rat Genome Database disease ontology annotations

A pituitary tumor that secretes GROWTH HORMONE. In humans, excess HUMAN GROWTH HORMONE leads to ACROMEGALY.

Identifier: DOID:6255
Synonyms: acromegaly due to pituitary adenoma; ACROMEGALY DUE TO PITUITARY ADENOMA 1; familial somatotrophinoma; FIS; GH Secreting Pituitary Adenoma; GH-Secreting Pituitary Adenomas
Parent terms: is a functioning pituitary adenoma
Child terms with annotated genes: growth hormone secreting pituitary adenoma 2 (1); Familial Isolated Pituitary Adenoma (3)
Evidence codes: IAGP association of genotype and phenotype; ISO sequence orthology

Genes annotated directly (9):
- Aip (aryl-hydrocarbon receptor-interacting protein): ISO from ClinVar PMID:12213383
- Hpgd (hydroxyprostaglandin dehydrogenase 15 (NAD)): ISO PMID:22580984
- Cdkn1a (cyclin dependent kinase inhibitor 1A): ISO PMID:18981426
- Ptgs2 (prostaglandin-endoperoxide synthase 2): ISO PMID:22580984
- Gh (growth hormone): ISO from CTD PMID:1611713
- Prl (prolactin): ISO from CTD PMID:2042694
- Gnas (GNAS complex locus): ISO from CTD PMID:11254676
- Gpr101 (G protein-coupled receptor 101): ISO from CTD
- Men1 (multiple endocrine neoplasia 1): IAGP from MouseDO; ISO from ClinVar PMID:30630164

Further genes annotated to more specific terms (2):
Gnai2 Alk
